Organism: Rattus norvegicus
Source: Alliance of Genome Resources disease annotations
Evidence codes: IEA electronic annotation

Associated genes (1):
- Stt3b (STT3 oligosaccharyltransferase complex catalytic subunit B): implicated via orthology, IEA based on STT3B (Hsa)

Disease: congenital disorder of glycosylation Ix
A congenital disorder of glycosylation I that is characterized by intrauterine growth retardation, microcephaly, failure to thrive, developmental delay, intellectual disability, hypotonia, seizures, optic nerve atrophy and respiratory difficulties and has material basis in homozygous mutation in the STT3B gene on chromosome 3p23.
Identifier: DOID:0080573
Synonyms: CDG1X; CDG Ix; CDGIx; congenital disorder of glycosylation 1x; congenital disorder of glycosylation type 1X; congenital disorder of glycosylation, type Ix
Parent terms: is a congenital disorder of glycosylation type I; is a autosomal recessive disease; is a thrombocytopenia
